Gene set: regulation of catecholamine secretion
Species: Homo sapiens
Database: Harmonizome dataset GO Biological Process Annotations 2015
Description: Any process that modulates the frequency, rate or extent of the regulated release of catecholamines. (Gene Ontology, GO_0050433)
Link: http://amigo.geneontology.org/amigo/term/GO:0050433
Set type: biological process

Genes (36):
GRK2, AGT, OXT, C5, OXTR, GDNF, FFAR3, DTNBP1, SNCG, KCNA2, ADRA2C, PINK1, CHRNA6, HTR6, CHRNA4, HTR1B, CARTPT, HRH3, GCK, CHGA, DRD3, ADRA2A, P2RY12, SNCA, DRD2,
HTR2A, CNR1, CXCL12, ADRA2B, CRH, CRHR1, P2RY1, PRKN, NPY2R, CHRNB2, AGTR2
